Organism: Bos taurus
Source: Gene Ontology annotations
Aspect: biological process
Evidence codes: IBA biological aspect of ancestor; IEA electronic annotation; ISS sequence or structural similarity

Genes annotated directly (3):
- DDIT4 (DNA damage inducible transcript 4): involved in, ISS; IEA
- PHLDA3 (pleckstrin homology like domain family A member 3): involved in, IBA; IEA
- SNW1 (SNW domain containing 1): involved in, ISS; IEA

Genes annotated directly: involved in, IEA (6):
- BAG6 (BAG cochaperone 6)
- DYRK2 (dual specificity tyrosine phosphorylation regulated kinase 2)
- EP300 (E1A binding protein p300)
- PML (PML nuclear body scaffold)
- PYCARD (PYD and CARD domain containing)
- SIRT1 (sirtuin 1)

Genes annotated directly: involved in, IBA (5):
CDIP1, HIPK1, HIPK2, TP53, TP63

GO term: intrinsic apoptotic signaling pathway in response to DNA damage by p53 class mediator
The series of molecular signals in which an intracellular signal is conveyed to trigger the apoptotic death of a cell. The pathway is induced by the cell cycle regulator phosphoprotein p53, or an equivalent protein, in response to the detection of DNA damage, and ends when the execution phase of apoptosis is triggered.
Identifier: GO:0042771
Parent terms: is a intrinsic apoptotic signaling pathway in response to DNA damage; is a intrinsic apoptotic signaling pathway by p53 class mediator
